meiotic cell cycle
Bos taurus, Gene Ontology annotations

Progression through the phases of the meiotic cell cycle, in which canonically a cell replicates to produce four offspring with half the chromosomal content of the progenitor cell via two nuclear divisions.

Identifier: GO:0051321
Parent terms: is a cell cycle; is a reproductive process; part of sexual reproduction
Child terms with annotated genes: meiotic cell cycle process (118)
Aspect: biological process
Evidence codes: IBA biological aspect of ancestor; IEA electronic annotation; ISS sequence or structural similarity

Genes annotated directly (6):
- FKBP6 (FKBP prolyl isomerase family member 6 (inactive)): involved in, IEA; ISS
- HORMAD1 (HORMA domain containing 1): involved in, ISS; IEA
- HORMAD2 (HORMA domain containing 2): involved in, ISS; IEA
- PLD6 (phospholipase D family member 6): involved in, ISS; IBA
- SMC1A (structural maintenance of chromosomes 1A): involved in, ISS
- SMC3 (structural maintenance of chromosomes 3): involved in, IEA; ISS

Genes annotated directly: involved in, IEA (9):
AURKA, BOLL, C10H14orf39, MEIOC, PMS2, STAG3, STRA8, TEX11, TRIP13

Genes annotated directly: involved in, IBA (5):
- TUBGCP3 (tubulin gamma complex component 3)
- MKI67 (marker of proliferation Ki-67)
- SYCP3 (synaptonemal complex protein 3)
- PKMYT1 (protein kinase, membrane associated tyrosine/threonine 1)
- CDCA2 (cell division cycle associated 2)

Further genes annotated to more specific terms (110):
A0A3Q1LIK2, A0AAA9SSU7, A0ACM8Q8X2, ANKLE1, ASPM, ASZ1, ATM, BAG6, BIRC5, BRCA2, BRDT, BRIP1, BRME1, BTBD18, C3H1orf146, CDC20, CENPS, CENPX, CNTD1, DCAF13, DDX4, DMC1, DNMT3L, EDN1, EDNRA,
ERCC4, ESPL1, FANCD2, FANCM, FIGNL1, FIRRM, FOXJ2, G3MYU8, G3X834, GOLGA2, GSK3B, HFM1, HSF2BP, HSF5, IHO1, KASH5, KCTD19, KNL1, M1AP, MAEL, MARF1, MEI4, MLH1, MND1, MOS,
MSH5, NCAPD3, NCAPH2, NDC80, NPPC, PGRMC1, PRDM9, PSMC3IP, PTGS2, PTTG1, RAB24, RAD50, RAD51, RAD51C, RAD51D, RBM46, REC114, RMI1, RNF212, RNF212B, ROCK1, RPL10, RPL10L, SGO1, SGO2,
SHCBP1L, SHOC1, SIRT7, SKA1, SKA2, SKA3, SKP1, SLC25A31, SMC4, SPATA22, SPIRE1, SPIRE2, SPO11, SYCE1, SYCE1L, SYCE3, SYCP1, TDRD9, TERB1, TERB2, TESMIN, TEX12, TEX14, TEX15, TOP2A,
TTK, TUBG1, TUBG2, UCHL3, WASHC5, WEE2, ZCWPW1, ZNF541, ZSCAN21, ZWINT
